hsa-miR-369-5p
Homo sapiens, DIANA-TarBase v9

Targets supported by HITS-CLIP (92):
PPFIA2 SMG8 HIPK1 TNRC6B PUM2 STIP1 H3C13 POLR1A STRAP NCOR2 DNM2 R3HDM2 UBA5 CTNNBL1 RPL11 RAB9B CNOT11 COMMD8 RAB3C MYO6 KCTD1 RSRC1 SECISBP2L TSLIG3B RBM26
SP3 KDM5B SPAST FAM117B KCND2 AHCYL1 PHIP EPB41L5 HNRNPK MINPP1 RALYL KIF21A CPEB2 PRKAR1A MBD2 ZNF280B CPEB3 HSPA4L ZEB2 PNISR KLHDC2 KLHL9 INTS1 MTOR R3HDM1
PAFAH1B1 GSN CSRNP3 CKAP5 TSNAX EIF4G2 ENSG00000258830 POU3F3 MBNL2 IPO7 ID4 ZDHHC7 PITPNB RPTOR VPS25 LMO4 TRAPPC8 HAPSTR1 PEX5L PHF12 PRPF8 SFI1 PDE4D PMP22 NTM
CCN2 PCGF5 SLC38A1 CCT2 ICA1 HHIP ETNK1 LRP1B CNPY4 PDCD11 PCSK1 EIF2S2 OXCT1 POMT1 KLHL13 KIAA1549L MAP1B

Targets supported by Western Blot, qPCR (1):
- DNMT3B (DNA methyltransferase 3 beta)
